# oligosaccharide catabolic process (GO:0009313)

Organism: Drosophila melanogaster
Source: FlyEnrichr library GO Biological Process 2018
Set type: genes annotated to a Gene Ontology biological process

Genes (10):
- Mal-A1 (Maltase A1)
- Mal-A2 (Maltase A2)
- Mal-A3 (Maltase A3)
- Mal-A4 (Maltase A4)
- Mal-A5 (Maltase A5)
- Mal-A6 (Maltase A6)
- Mal-A7 (Maltase A7)
- Mal-A8 (Maltase A8)
- Mal-B1 (Maltase B1)
- Mal-B2 (Maltase B2)
